# intermediate stratum of PThE

Organism: Mus musculus (genes given as human orthologs)
Source: Harmonizome dataset Allen Brain Atlas Adult Mouse Brain Tissue Gene Expression Profiles
Set type: tissue
Association: gene-tissue associations by differential expression of gene across tissues
Measurement: gene expression by in situ hybridization

High expression (402):
LOC101929327, CTPS1, MUSK, USF3, IL10RA, CRLS1, P2RY1, HNRNPH3, AK9, CFAP95, OR4K5, TSKU, MRPL41, IBSP, CRB1, POLA1, INPP4B, NECAB1, TSPAN4, CA9, CFAP126, ADGRD1, ID4, CCL25, DDAH1,
SAXO4, RAD9B, DSG2, CEP152, CASD1, MCUB, DSG4, HENMT1, CACNA1G, SYT6, TEKT1, CFAP43, RSPO1, CAPSL, CFAP161, MIA, SPATA22, MEFV, SLC45A2, RBFOX1, S100A13, GALNT5, FBXL13, KIF9, LRRC46,
INSRR, KCNMB1, POSTN, ODF1, DNAH12, DNAJC13, FAM151B, ESR2, LRRC36, CFAP44, TTC21A, ANKUB1, MAN2B2, SHC1, SPA17, TBCK, HSH2D, KCNK16, XPR1, SCN3A, NPB, FMO2, GBX2, IDH2, AK7,
C16orf54, EVA1B, MAP3K19, APOBEC4, GPX8, GRK5, FZD7, CNMD, DNAH2, THBS2, MAK, CFAP70, SH3BGRL, DNALI1, CIB4, SLC2A1, SH2B2, HFM1, CD55, POLR3B, DNAAF3, SNAPC3, UQCC2, CABCOCO1, SOX2,
ZFHX3, GREB1, USP18, SNX31, RARRES2, GPX1, BAHCC1, PAX1, SLC25A13, CDHR4, TNFSF13, TMEM215, RUNX2, RTL6, SPAG8, EEIG1, SMIM5, ARVCF, ENKUR, XIRP1, C20orf96, GSTM2, EEF1D, CLK1, AP4M1,
TMEM212, REG4, MOSPD2, ARMC3, WWC1, PGLS, PNP, RCN1, SLC2A13, TSGA10, ZNF474, CD9, LZTS1, PPAN, MIEF2, FAM216B, GALNT2, C2orf69, SPATA18, C14orf39, CHUK, ITSN1, TM4SF1, CHST10, CCR10,
DYNLRB2, AWAT2, PLCD3, C10orf53, GOT1L1, GLI2, IRF8, RAPGEF3, CHKA, ZC3H12C, PAK1IP1, OR13J1, CES3, TTC29, CERS4, PHF5A, LOC100652824, PRLR, AADACL4, PDGFRA, CFAP65, FANCI, ATOSB, DNAI2, DYNLT4,
UBXN10, PNRC2, C5, MTTP, NPL, SNTB1, ULK4, EFHC2, LOC100506944, SUCO, CD3D, RREB1, LTBP1, NUDT2, NANOS3, TRAPPC14, TMEM107, RERG, EPHX2, CCDC169-SOHLH2, EZR, VWA3A, GPR17, EPGN, JAM2,
FUBP1, XPO1, MRPL36, EOMES, DNAH6, GDPD2, DNAH5, NCDN, LAMA3, ADGRB3, SPATA24, GRIK1, GPR153, ATAD5, COL18A1, AP1S3, SYT10, TMEM258, OPRM1, ANKRD44, IL18RAP, CSF1, DDR1, WRN, NXPE4,
SLC23A2, TRAIP, AGL, COL8A2, LILRB4, MAOB, CDH26, RNPEP, LRFN5, PYY, ARMC2, LIAT1, PROM2, CNTN4, ECRG4, DLEC1, ZMYM6, TSNAXIP1, EPHA1, RRM2, CTSC, CCDC136, ACACB, BRDT, PPIL6,
FRMPD2, CFAP54, C22orf23, DENND2C, NUPR2, KLHDC7A, CALR, ZNF644, ARMCX2, VWA3B, TOX, CFAP157, LIMD1, XKR9, STEAP1, CNTNAP3, FAM221B, EDN1, DNAH10, KLHDC8B, TTC12, L1CAM, TIMP3, LYRM9, RDH5,
FSIP1, RING1, TNFSF8, RIPOR2, XRRA1, DNAH9, PHKA1, SMURF2, TRPV4, DYDC2, ZNF423, MLST8, CPXCR1, RP2, UPK3BL1, PRKG2, ENTPD5, MMP12, PALMD, TTLL8, SPAG16, ANO1, PCSK2, ITGB2, CDCA8,
DRC11, COX18, CRHR2, SORBS3, NDST1, ADH1C, BRWD3, PCOLCE2, APOLD1, TTR, CYLD, TTC14, RNFT1, TOM1, EFHC1, SGCG, TYSND1, FMNL3, COL4A4, PNISR, GPR4, RSBN1L, GLP1R, VWC2, SLC31A1,
STOML3, ZMAT4, PLA2G3, DNAI4, TSSK4, ZMYND10, TMEM150C, DNAH1, TP53I13, CTNNB1, OR9Q1, FLCN, JAM3, ATP7A, CFAP100, TSPAN33, CCDC60, EPB41L4B, CIMIP5, TSHR, MFRP, KRT18, ZBBX, RBM27, C16orf46,
IL36R, GRIN2D, CFAP69, PBXIP1, TOX3, BANF2, SLC24A3, DPP7, RNASET2, MLF1, IRX4, PAPPA2, SERPINB7, PDLIM4, POLK, ADRA2B, FAM53C, FAP, MAP3K8, TERF2, IGSF5, DLC1, ODAD1, CPSF4, SLC39A12,
CCDC146, ELMO3, LOXL2, SCN5A, BRME1, CSRP2, SFXN1, ZFYVE27, MORN1, SPAG6, RIBC2, DBR1, HNRNPH1, SAXO2, MAPK15, MAGEL2, ODAD2, CADM1, TNFAIP8, LRRK2, LTN1, KLHL38, ACAA2, TEKT4, MAOA,
SLC8B1, BCAP29

Low expression (331):
KRT4 MAB21L3 CPN2 SLC22A16 ADA DCAF17 WASHC5 GPHB5 LOC152586 GNAZ ZNF362 UGT2A3 GCGR MSRB2 HERPUD2 MTF1 MBNL3 ZFAND2B HARS1 RMC1 SDHAF3 SLC4A7 DCAF4 TMPRSS11F RARA
IRAK4 MPO CLRN1 AP4B1 BCDIN3D YPEL5 C12orf42 BEST2 RNPEPL1 TM4SF4 EFNA3 ASB12 GLYCTK GATAD2A OXNAD1 RNF185 C5orf63 MST1R PINX1 APLNR TASL RBMX2 FHL2 NEUROD6 CIDEC
ARMCX5 PLEK2 TUBD1 TSC22D2 GPR119 NEUROD1 SZT2 ZBTB18 TMEM117 GCM1 OR4B1 PXK MRPL22 UMOD CYB561A3 GFPT2 RNF40 DNAJB13 CCS CDKN2AIP BLOC1S3 NRCAM DEF6 SCNN1B PRSS12
TOMM40 FSTL3 TRAF3IP3 CCDC63 BBLN ATP4A SEPTIN6 SIRT3 NIFK PTGIR C2orf68 SDR42E1 HAUS7 PIGC PXMP4 PDZK1 ACOT9 FGF4 KASH5 BCL7B RGS18 CHCHD5 CDK20 SOX6 CHRD
ETV6 CAMP MRPL53 C2orf80 TSGA10IP IGHMBP2 SLC38A9 REN GDF7 TGFBRAP1 TCFL5 HIF1AN SYN3 TRDN GRIPAP1 FBXO46 NPNT WASHC4 TEX12 NNMT GNPDA1 LYSMD2 GBP5 TSEN54 TXNDC15
SAMD15 ICA1 CALN1 FCRL1 MPL ST8SIA5 TMEM80 UGT2B10 ZZZ3 ABLIM2 TMPRSS11D IRF2 POU4F3 SCGB1A1 ATP12A SVIP ARRDC2 SLC38A7 AURKB NUP42 SMIM19 CDKN3 POP5 SIGLEC9 ST3GAL5
HSD17B2 MYBPC1 HOXC13 MEGF10 DIABLO L3MBTL4 EFHD1 GABRP DMGDH POP7 GPR87 MTHFD2 FUNDC1 LYSMD3 P3H1 TBP EVPL PPP4R3B ZNF691 MRGPRF HTR3B MUCL3 GALNT11 POFUT4 NAA15
MANEA CCRL2 ABCB6 ST3GAL3 ERBB2 BFAR PPP1R7 NOP53 PLAC8L1 AMDHD1 ENDOV ROMO1 OR51F2 PELI3 CAMK2G CSNK2B TNK2 KBTBD2 SLAMF6 TXK ABCD2 FBXW5 RIGI CELA2A OR52B2
GAL3ST4 WDR18 GMDS SMG5 PGM2 OR6B1 MTX1 ADAM18 DHRS7C KLK5 DHX34 KCNC4 SPMIP3 ZG16 NFIB STX1B AKT1S1 MYPN A1CF ZDHHC13 CD2 PPIP5K2 NFYB DAB2IP SYNCRIP
BTK STK35 DNAJC19 CDKN2D CNKSR2 INPP5E COMMD5 TAX1BP1 GLCCI1 RBM46 HMOX2 SLC2A3 NUFIP2 TRAPPC1 FUT1 DRAM1 OR52L1 POC5 PGGHG CYP27B1 MINPP1 SHQ1 AGTR1 CD200R1 PHOSPHO1
EFR3A PIN4 SENP1 PRMT7 EFCAB7 CLEC12B ANGPTL1 ABHD16B CXCR2 ZNF606 SLC16A8 FGF20 STX19 FOXH1 HEMK2 RPP25 SRP54 UEVLD FNDC10 GLS2 OR11A1 POLR2B TMEM230 PRELID3A CAMSAP1
JARID2 GLMN CD8A RNF19B ANKRD46 REEP6 MYBPC2 FEM1A PEX14 RECQL MGST3 ACKR3 APAF1 DHH LMAN2 DCBLD2 TAS1R2 CEP41 ZNHIT2 PWP1 CACYBP MCEMP1 REC114 FLNC MRPS25
VMP1 TEDC2 PEDS1 CRLF1 GPR18 C2orf76 TNFSF12 MLXIPL PSMD7 DPAGT1 GSX2 PAN2 RNASEH2B SERPINE1 GINS4 ACBD6 COX6B1 TNNI3K TLX3 BRICD5 CIAO3 TTC24 KLHL27 TFAP2A SLC7A2
YJU2B CSTF2T KCNAB3 IL25 INHBA MYADML2
